# Dibasic aminoaciduria 2

Organism: Homo sapiens
Source: Enrichr library Rare Diseases AutoRIF ARCHS4 Predictions
Set type: genes associated with a disease
Resource: https://amp.pharm.mssm.edu/geneshot/

Genes (200):
ABCG2, AC000367.1, ACE, ACE2, ACOT11, ACSL5, ADAMDEC1, ADGRG7, ADTRP, AKR7A3, ALDOB, ALPI, AMN, ANKS4B, ANPEP, AOC1, APOA4, APOBEC1, B3GALT5, B3GNT7, BAIAP2L2, BCL2L14, BCL2L15, BTNL3, BTNL8,
C11orf86, C17orf78, C1orf115, CCL15-CCL14, CCL25, CDH17, CDHR2, CDHR5, CDX1, CDX2, CES2, CHP2, CLCA1, CLDN15, CLRN3, CORO2A, CPO, CREB3L3, CTD-2521M24.4, CUBN, CYP2C18, CYP2J2, CYP3A5, CYP4F12, CYP4F2,
DEFA5, DEFA6, DGAT1, DHRS11, DMBT1, DNASE1, DPEP1, ENPEP, ENPP7, ENTPD8, EPCAM, EPHX2, EPS8L3, ERICH4, FABP2, FABP6, FAM3B, FUT2, FUT3, FUT6, GBA3, GCNT3, GDA, GGT6, GPA33,
GSDMB, GUCA2A, GUCA2B, GUCY2C, HEPH, HHLA2, HKDC1, HNF4G, HSD11B2, HSD17B2, IL22RA1, INAVA, ISX, ITLN2, KCNJ13, KHK, KRT20, LGALS2, LGALS4, LRRC19, LRRC66, MALL, MALRD1, MAOA, MARVELD3,
MEP1A, MEP1B, MGAM, MGAM2, MISP, MIXL1, MOGAT2, MOGAT3, MS4A10, MTTP, MUC13, MUC17, MUC3A, MYO1A, MYO7B, NAALADL1, NAT2, NHERF4, NLRP6, NR1H4, NR1I2, OAT, OLFM4, OTC, PBLD,
PCK1, PHGR1, PLA2G2A, PLB1, PLS1, PPP1R14D, PRAP1, PRR15L, PTPRH, RBP2, REG3A, REG4, RP11-307A17.2, RP11-77K12.7, RP3-499B10.3, SCIN, SDCBP2, SELENOP, SI, SLC10A2, SLC13A1, SLC13A2, SLC15A1, SLC17A4, SLC1A1,
SLC23A1, SLC23A3, SLC28A1, SLC39A5, SLC3A1, SLC46A3, SLC51A, SLC51B, SLC52A1, SLC5A1, SLC5A11, SLC5A12, SLC5A9, SLC6A19, SLC6A20, SLC7A9, SMIM24, SMIM31, SMPD3, SOWAHA, SPINK4, STAP2, SULT1A2, SULT1B1, TCF23,
TDP2, TFF3, TM4SF20, TM6SF2, TMEM236, TMEM252, TMEM253, TMEM45B, TMEM82, TMIGD1, TREH, TRPM6, TSPAN8, TUBAL3, UGT1A5, UGT2A3, UNC5CL, USH1C, USHBP1, VIL1, VILL, XPNPEP2, ZG16, ZNF101, ZNF716
